Organism: Bos taurus
Source: Gene Ontology annotations
Aspect: cellular component
Evidence codes: IBA biological aspect of ancestor; IEA electronic annotation; ISS sequence or structural similarity

Genes annotated directly (3):
- CASP1 (caspase 1): part of, IBA; IEA
- NAIP (NLR family apoptosis inhibitory protein): part of, IBA
- NLRC4 (NLR family CARD domain containing 4): part of, IEA; ISS

GO term: IPAF inflammasome complex
An inflammasome complex that consists of three components, IPAF, NAIP and caspase-1, and includes among its functions the sensing of flagellin derived from Legionella pneumophila, Salmonella typhimurium, Pseudomonas aeruginosa and Shigella flexneri.
Identifier: GO:0072557
Parent terms: is a canonical inflammasome complex
